GO term: FMN binding
Species: Caenorhabditis elegans
Database: Gene Ontology annotations
Description: Binding to flavin mono nucleotide. Flavin mono nucleotide (FMN) is the coenzyme or the prosthetic group of various flavoprotein oxidoreductase enzymes.
Identifier: GO:0010181
Synonyms: flavin mononucleotide binding
Parent terms: is a ribonucleotide binding; is a anion binding
Aspect: molecular function
Evidence codes: IBA biological aspect of ancestor; IEA electronic annotation

Genes annotated directly (4):
- emb-8 (NADPH--cytochrome P450 reductase): enables, IEA; IBA
- fre-1 (NADPH-dependent diflavin oxidoreductase 1): enables, IEA; IBA
- mtrr-1 (Methionine synthase reductase): enables, IEA; IBA
- ppcd-1 (Flavoprotein domain-containing protein): enables, IBA

Genes annotated directly: enables, IEA (14):
ZK742.3, nuo-1, T10B5.8, F17A9.4, W06H8.2, ZK742.4, F56D5.3, F17A9.5, F57B9.1, F41E6.5, F48E8.3, W07E11.1, Y32H12A.6, Y73C8C.10
